DCST2 (Homo sapiens): relations recorded in curated interaction databases

DCST2 interacts with BRCA2 (BioGRID) [PMID 27433848]; RNF208 (BioGRID) [PMID 31862882].